chemical compound accumulation: increased (gamma-aminobutyric acid)
Saccharomyces cerevisiae S288C, Saccharomyces Genome Database phenotype annotations

Parent terms: is a chemical compound accumulation: increased

Genes whose perturbation gives this phenotype (2):
- UGA1 (4-aminobutyrate transaminase): null, classical genetics PMID:23740823
- UGA2 (succinate-semialdehyde dehydrogenase (NAD(P)(+))): null, classical genetics, GABA increased by 280-fold relative to the 130-fold increase observed in wt PMID:27037708
